Organism: Canis lupus familiaris
Source: Gene Ontology annotations
Aspect: biological process
Evidence codes: IBA biological aspect of ancestor; IEA electronic annotation

Genes annotated directly (3):
- DAO (D-amino acid oxidase): involved in, IEA
- F2 (coagulation factor II, thrombin): involved in, IEA
- TREM1 (triggering receptor expressed on myeloid cells 1): involved in, IBA; IEA

GO term: neutrophil-mediated killing of gram-negative bacterium
The directed killing of a gram-negative bacterium by a neutrophil.
Identifier: GO:0070945
Synonyms: neutrophil mediated killing of gram-negative bacterium
Parent terms: is a neutrophil-mediated killing of bacterium; part of defense response to Gram-negative bacterium
